Organism: Caenorhabditis elegans
Source: Gene Ontology annotations
Aspect: biological process
Evidence codes: IMP mutant phenotype

Genes annotated directly (2):
- aex-5 (Endoprotease aex-5): involved in, IMP PMID:18852466
- dsc-1 (Homeobox protein dsc-1): involved in, IMP PMID:16236771

GO term: positive regulation of defecation rhythm
Any process that activates or increases the frequency, rate or extent of defecation rhythm.
Identifier: GO:2000748
Synonyms: positive regulation of defecation cycle; positive regulation of defecation motor program; positive regulation of DMP
Parent terms: is a positive regulation of defecation; is a regulation of defecation rhythm
Regulates: positively regulates defecation rhythm
